Organism: Homo sapiens
Source: ChEA3 tissue library, hematopoietic
Content: genes co-expressed with the factor in samples of this tissue

Co-expressed genes (300):
RP11-35D5.4 CTD-3216D2.4 PTP4A1P5 RP11-782E2.2 CDCA4P2 BRWD1P3 PIN1P1 RP11-109F19.1 IL38 RP11-350G24.2 RP11-774G5.1 RP5-1097F14.1 HSPE1P20 RP11-465K4.4 LL22NC03-84E4.13 GAPDHP36 RP11-95I19.2 RPUSD1 RP11-574E24.3 RP11-187E13.3 RARRES2P8 OFD1P8Y RP11-381O7.3 VN1R65P RP11-574M7.1
SFR1 SLC25A3P1 RP11-78E6.1 SERBP1P4 EIF4A2P5 RP4-775D17.1 PGAM1P9 ADAM3B FAM231C PNLIP CEP164 VN1R92P IGHVIII-67-2 USP9YP27 OR10J7P SPANXN3 PRAMEF10 VN2R1P LMAN1L AC006133.7 CT476828.1 CT476828.10 CT476828.12 CT476828.13 CT476828.14
CT476828.16 CT476828.17 CT476828.18 CT476828.19 CT476828.2 CT476828.23 CT476828.24 CT476828.25 CT476828.3 CT476828.4 CT476828.6 CT476828.9 CYCSP8 RP11-272G22.1 RP11-93K22.7 RP11-7G12.2 TUBB8P5 CPXCR1 RP11-56P9.8 OR2M7 MTND4P31 RAB28P3 CST11 SLC20A1P1 RP11-432L12.1
SALL4P5 FSHB SOX3 OR8L1P ASCL3 DUX4L8 SSU72L4 DPP3P1 AQP12A EEF1A1P40 DUX4L4 RP11-795A2.3 VN1R34P CA15P2 OR11K2P RP11-118M12.1 MTHFR OR4D10 RP13-26D14.2 RP11-305A4.5 TAS2R2 RP11-275N1.3 FAM166AP9 SLC22A7 RP11-707M1.7
MBD3L4 NPTX1 C11orf16 TRBV25OR9-2 SLC9B1P3 OR5AK3P DUX4L20 DUX4L22 DUX4L23 DUX4L24 EPHA6 RP11-536P16.3 DUX4L25 AC092580.1 RP11-852E15.1 RP11-454P7.1 OR1F2P RP11-81M19.3 RANBP3L CH507-9B2.9 RP11-93B21.1 C2CD4D PRY2 CH507-236L23.5 FOXD4L5
CLUHP5 GRPR HNRNPCP9 MYMK PRSS38 PSMA3P1 KAT6B DBX2 YBX1P5 H2AB3 VSX1 RP11-64D22.5 RP11-715F10.6 RP11-809H16.3 MTCYBP31 OTOP2 ORAI2 PLK5 CLSPN GTF2IP3 IZUMO3 AC010141.8 OR56A1 CALM1P2 CTD-2269E23.3
RP11-769N22.2 GMPSP1 DROSHA FLRT2 MBD3L3 RP3-364H10.1 WDR70 PPATP2 AC007742.3 ELOCP26 CDY15P OR4U1P RBMY2FP RBMY1B RP11-336F14.1 AC108938.3 TRIM51DP HNRNPDLP4 RP11-766F14.2 AQP12B HMGCS2 ZDBF2 OR10H3 RP11-412B14.2 HM190170.1
MTND5P18 OFD1P15Y CICP11 C20orf141 POLR1G LDHBP3 RP11-18M17.1 ZNF299P AC006960.5 RBMY2YP RFPL4AP7 SERPINB13 PTPRQ C1QL1P1 SDR9C7 RP11-404F10.6 CNTN6 SEC63P2 CNTNAP2 TRIM64DP RP11-289E15.1 CLEC9A RP3-412A9.12 OR5H6 RP11-572M11.2
ZNF72BP UCN2 PCBP3 AL662852.1 AL929561.1 BX248413.1 CR388407.1 CR547123.1 CR933783.1 CALCR FAM135B SPTLC1P3 SCML2P1 C2orf69P1 RPS2P25 RP11-62H7.3 NF1P12 NAV3 C3orf85 PCDH17 NLGN1 RP11-455G16.1 RP11-294C11.3 NAPSA ST6GALNAC3
TMEM139 OR7E129P CTB-95D12.1 MYH2 CTD-2355J17.2 RP11-123N4.4 RP5-1099C19.2 RP11-520H14.1 ALG5 RP11-506H20.2 HOXD3 ANHX PTPRK VN2R3P MTND2P31 RP11-1E11.2 RP11-748L13.7 EBLN1 OR10K1 IDE FAM151A RPS4XP5 MYLK3 TMEM202 KRTAP8-1
ELOCP22 IFNA13 HDHD3 MYH4 PLSCR5 SSU72P6 HSPA8P18 SERBP1P2 NPDC1 APBA1 RASEF RPL36AP35 PAX2 DTNB OLIG3 LETM1P2 SOAT2 GRID2 KCTD16 BCAR3 FOCAD LRRC37A14P RP11-723O4.3 RPL5P4 FBXL21P
PABPC1P12 TRIM60P9Y RP11-468N14.1 SLC5A4 CH17-78J1.1 FCRL5 TPRXL CSMD1 SMLR1 TRAPPC3L CDY5P CDY9P TBXT AC007562.1 CXXC4 AC019178.3 LRRTM1 RNF7 NTRK3 OR4K14 KARS1P1 CFAP47 SRD5A1 SPTLC3 BCAS3

Transcription factor: NHLH2 (nescient helix-loop-helix 2)
